# chemokine (C-C motif) ligand 7 binding (GO:0035717)

Organism: Homo sapiens
Source: miEAA, GO Annotations indirect mature

microRNAs (2):
- hsa-miR-21-5p
- hsa-miR-181d-3p
